Organism: Homo sapiens
Source: Enrichr library ProteomicsDB 2020
Set type: proteins with high abundance in a cell line or tissue by mass spectrometry
Resource: https://www.proteomicsdb.org/

Genes (730):
AGO2, EP300, CENPX, PSMD3, PGM2L1, EXOSC1, ALDH3A2, SLC39A1, H1-1, GALNT1, LIN28A, CASZ1, SUMO3, AP3S2, RNF185, DAG1, TRA2B, TP53I11, ACLY, PRPF38A, ARMCX1, SAP130, FAAP100, LPCAT1, CCDC6,
SF3B3, SNX14, NXN, CABP7, CDCA5, INIP, SS18, COPS7B, LDB1, AP1S1, SHQ1, RCOR2, SARS2, FADS1, IGF2BP1, GAP43, NVL, ESPL1, PIKFYVE, PREP, SMARCA1, CSTF2T, BARD1, AIDA, HSPA4,
CENPH, MRPL50, PBLD, RAB34, DSG2, PPP1R14B, PSAT1, TXLNG, CWC27, AK4, ZMYND8, ERBB2, ZPR1, ASF1A, EIF3K, TMTC3, PCYT1B, ZNF574, CHLSN, CRCP, HIF1AN, SMS, AGPAT2, LIG4, SRRM2,
PAIP2, MED7, EIF3G, EIF4E, IRGQ, RBM12, ADAM17, ELP2, XPO4, HAUS5, PPP2R5E, CAD, EIF3E, RNF169, FGF2, ZNF326, TLCD1, KIF11, LTA4H, ZMYM3, FNBP1L, PTPN13, HMBOX1, PPP1CC, PKP4,
HSPA2, SSB, SNAPC4, PAWR, SOX2, SFRP2, PIPOX, NME4, MAP4, RPAP1, NUP93, IGF2BP3, HNRNPM, PPP1R8, VAT1L, MLLT11, NFYB, ELOF1, GGT7, MFGE8, JARID2, LARS1, TRIP6, EIF4B, WDR18,
SUPT16H, SMARCC1, MBTD1, CELF1, WDFY2, MDK, GPC6, PHF21A, PRPF39, APOE, DDX6, FUBP1, MGST2, CSTF2, CDC16, SLC39A14, OCIAD1, ZNF593, STAU1, CEP192, POLR1D, TRIM28, TDRD3, POLDIP3, PLXNA2,
ABL1, ANKRD17, QARS, LARP4, DHX36, FSD1, SLC38A10, GFPT2, ITGB8, ZNF48, YIPF5, DDX10, ISYNA1, ERCC1, PTPN14, PHF8, NACC1, ANKZF1, H2BC26, HMGA2, PLEKHG3, EHMT2, EIF3A, LUC7L, WDR36,
ZNF428, TOP2A, CGNL1, CDCA3, UBXN7, FCER1G, C1GALT1, RCOR1, GULP1, NRBF2, MALSU1, UBE2G1, PASK, ZNF787, EIF3D, CD320, WRN, ADD2, ATG4C, PRKCZ, PRODH, NLN, AKT1S1, AHDC1, TXNDC9,
BCAT1, RNF7, ZDHHC17, CALB1, BCKDK, BZW2, NAA25, SELENOF, RMI2, GPSM1, SENP6, FBXO28, EIF4G1, POLR1G, HMGCS1, NDUFA11, AGO1, RSF1, CDH3, MYSM1, WDFY1, PIK3CA, BEND3, SF3B1, PINX1,
CNOT7, BRD7, LSM12, MAGED2, ATXN7L3B, NUFIP2, INCENP, CAMSAP3, GTF3C1, GPATCH2, WDR77, PLD2, TOM1, ZFAND6, R3HCC1L, AGPAT1, EIF4EBP2, SCRN1, MTA3, SALL4, EXOSC7, P3H4, KIF1A, SH3GL1, GLDC,
AKAP12, EIF4G2, SKP1, SELENOH, ADSS2, FBLIM1, SHPK, CDCA7L, FRAS1, LIN28B, TCEAL4, RAD54L2, NOS1AP, CCDC8, PSME3, FAM117B, MDN1, ENAH, DNAJB5, SNW1, NEDD4L, SUPT5H, GTF2IRD1, CGN, PFAS,
MRPS6, TTC4, FLVCR1, NKAP, POLR3G, EIF1AY, TRIM24, CNN1, KIF2C, HDAC4, EPC1, BTF3L4, EIF2S2, MAP7, RCHY1, SLC27A3, BRD3, SMARCAD1, NRBP1, UCK2, UBTD2, BUD31, CAPZA2, NDEL1, ECPAS,
VRK1, ZNHIT3, CDC123, ZCCHC3, ANKRD39, CHTOP, BBLN, MRPS24, AP2B1, TPCN1, GMPS, IGFBP2, PAIP2B, MYH10, NOTCH1, MCM3, RBM4, SLC25A29, TMEM115, OR1M1, PHF3, CHEK1, MYL6B, EPB41L2, GTF2F1,
DPPA4, NDC80, ARHGAP8, UBN2, RALA, NAA30, CCNB1, TFCP2, FXR1, PLK1, CSNK1E, RGL2, DRG1, FBXO2, KLHL7, TIMELESS, ATXN10, CBX5, HIP1, EIF1AD, PNN, DBN1, G6PC3, NASP, NDRG3,
SMYD5, NAA40, PKP2, TTYH3, AP3S1, TPST2, ZNF462, HOOK2, LTN1, PSMC5, POP7, UBE4B, TNPO3, EVI5, DESI2, TBX3, IRF2BPL, SRPK1, STARD13, AIF1L, SIRT5, PLEKHA5, MSH2, CYP51A1, PHF12,
CREB1, DNMT3A, NFATC2IP, UNG, VRTN, POT1, DHX15, UBQLN2, SLC16A2, TMEM201, SMG6, MANSC1, PNISR, TAGLN, HDAC2, USP28, VARS1, LATS1, COIL, MIS18A, DHCR24, HMGN5, NARS1, GYG2, IARS1,
SSRP1, NUP50, PSMC1, LAS1L, MCM4, MCM5, EIF1B, R3HDM4, KDM6A, MLC1, MTA1, OCIAD2, RIN2, LIMK2, FDFT1, PSMD1, RPRD1A, ZMYM2, LPCAT3, UBAP1, SH3PXD2B, RRP36, LYST, LARP6, PHF23,
ADH5, MCM6, ZNF691, SLC35F3, FADS2, BLM, TTC27, DNMT3B, MRPL42, DPYSL4, AFDN, NOP58, ARID3B, BCOR, REST, MLH1, MEA1, RFC3, TAF10, USP40, CTTN, RBPJ, MSMO1, WEE1, RHOT2,
RBM5, SF3B2, NOMO2, L1TD1, TDRKH, LMTK2, PMF1, DYNC1I2, EIF3M, DDX39A, HAT1, UBE2E2, QPRT, KDM1A, AP2A2, TTC17, ZBTB2, MASTL, SMARCD1, RNPS1, SF3B5, RPP38, PTGIS, PAK1, SMG8,
LSM14B, KPNA6, CHD4, DYNLRB1, GSE1, NOL11, RBM8A, CARS1, YARS2, RBPMS, BUB1B, TNRC18, SF3A3, LPP, USP14, TAX1BP3, FMNL3, SIRT1, GOLM1, UTF1, CSDE1, N4BP2, PIK3C2A, SRSF5, ARMCX2,
GLRX5, BOLA3, RCN2, EDF1, PJA1, POLI, PROM1, PFN3, TNFRSF10B, ERAL1, TBL3, POLE4, TFE3, SEPHS1, PELP1, HYPK, SMARCA4, CBS, CHTF8, NLRP2, GJA1, GLA, GALNT7, ZSCAN10, MRFAP1,
GSTCD, MAGI1, UBAC2, LIG3, CTBP2, PSAP, CNOT12, PARP1, CSNK2A2, EIF2B2, MED21, ARHGAP39, CISD1, RBPMS2, DDX20, CRMP1, TACC3, G3BP2, TSR2, PALM3, PARD3, SMPDL3B, NES, AARS1, N4BP3,
ALPL, MACF1, TNPO1, HSF1, PSRC1, PHAX, MAP1S, SIK2, UGP2, TXNDC12, UBA52, CEP350, ERI1, SENP3, AP3D1, CPSF3, PODXL, POMK, DAP3, PDP2, ABCF1, CNN2, PCCA, SUDS3, PSMD4,
PPP6R3, DYNC1H1, OBSL1, ARAP3, NUP155, SF3A1, CLNS1A, UBE3D, HELLS, RRP15, STRAP, ABCE1, SLC9A6, AP1M2, CHEK2, CTPS2, GLG1, DNAJA2, SMARCA5, BAG6, C6orf132, DFFA, MPG, MICU1, PLD3,
SLC12A4, DDX17, SMG5, LRPAP1, PAK4, RTCA, XPO1, CTNNB1, TNRC6C, CDS2, TFB1M, PHC1, RCC2, CDC20, PDXDC1, USP9X, PRRC2A, PSMG1, EPHB4, STXBP4, ZNF207, BIRC5, ACACA, ELOC, CECR2,
TIPIN, SLC19A1, TMT1A, USP37, LAGE3, PRPS1, CDC7, MAP4K4, EIF3J, NDC1, MID1IP1, LLGL1, SALL2, TSR1, FKBP8, UBA2, SLC75A1, MID1, C1orf122, YBX2, PSMD2, MARS1, GMFB, ADAT1, ROMO1,
PTBP2, DDX18, QRICH1, TRIM71, AASS, ARHGEF10, CAAP1, ZNF532, PRKCI, ANK3, GPC4, GPBP1, ZNF121, RAB5A, GPN1, FEM1B, POGLUT1, ZNF219, USO1, YTHDF3, EIF2AK4, POP4, CEP164, TTC21B, RNF2,
SMARCB1, MGA, FGD4, CYP2S1, SF1, RBFOX2, NDUFS6, TRERF1, CSPP1, UBE2K, FBXO11, LAMA1, DPF2, DHX29, TCEA1, GTF3C4, LRIF1, SREBF2, MSH6, PSIP1, TXNL1, MCMBP, RNF138, CLTCL1, ERCC2,
CRABP1, QSER1, CD276, CSRP2, CBFA2T2, ZNHIT2, RNASEH2C, NGRN, NCAPG2, ZGPAT, POLR2M, MCM2, EXOC6B, SNRNP200, PPAT, TRANK1, VSNL1, CLDN6, RIF1, SNX18, TSPAN6, RPL37A, CBX1, SCD, IGHMBP2,
PLTP, ATAD3B, MASP2, IPO11, SUOX

Gene set: Embryonic stem hES H1 PDB:200035 8plex protein rep2-1
